microRNA set: mir-1224
Organism: Sus scrofa
Source: miEAA, miRBase Family precursor

microRNAs (1):
ssc-mir-1224
